# histone H3K9 deacetylase activity (GO:0032129)

Organism: Mus musculus
Source: miEAA, GO Annotations indirect mature

microRNAs (1):
- mmu-miR-340-5p
